Fabry Disease
Homo sapiens, miEAA, HMDD precursor

microRNAs (3):
- hsa-mir-423
- hsa-mir-126
- hsa-mir-451a
